# MP_ABNORMAL_MISCARRIAGE_RATE

Organism: Mus musculus
Source: MSigDB 2026.2.Mm, Mammalian Phenotype Ontology

change in frequency of a natural or accidental termination of a pregnancy at a stage where the embryo or the fetus is incapable of surviving independently of the mother

Members (8):
Tyr, Fgg, Stat5b, Antxr2, Foxa2, Slc13a1, Itgb3, Mecom

Exact source: MP:0004244
